# HLX (H2.0 like homeobox)

Organism: Homo sapiens
Source: TFLink, small- and large-scale evidence

Targets (3):
BTG1 PAK1 PKN1
